Organism: Homo sapiens
Source: ChEA3 tissue library, adipose
Content: genes co-expressed with the factor in samples of this tissue

Co-expressed genes (300):
AC110926.4 GPR82 GABRB2 LYPD5 RP1L1 IZUMO2 ASB18 AP005901.1 CTC-539A10.7 SLC13A5 BCL2L14 MAST1 ZNF556 CFAP54 ADAMTSL3 UPB1 CYP8B1 NIBAN3 PCSK5 C13orf42 GABRP CTB-134H23.3 REXO1L1P HHLA1 RP11-382D8.5
RP4-701O16.5 LRRK1 PCDH11Y CYSLTR1 SLC35E3 FSIP2 KPNA5 ASTN2 GSG1 ORC4 CFAP74 SULT1B1 SCGB3A2 ATXN3 RASEF AL354828.2 ATP9B ZNF843 CALB1 CRX ABHD12B HRG MDS2 HHLA2 CYP3A43
LRRTM4 MORC4 TBC1D8B RP11-2I17.1 B3GALT5 HMGB1P39 MYT1L HMGB1P8 MOBP TMEM182 CA5A PDE4C FAM227A KLF2P4 RNFT2 MTND5P12 HAP1 MTCO1P1 KIAA1328 C4orf36 STRC TMEM45A SFTPB MIPOL1 ZNF713
NOS2P3 DMBT1L1 MROH7 PCDHA9 ACBD7 PLEKHD1 PGM5P2 CACNG8 FUT3 RP11-240B13.2 AL356289.1 UTS2B FRK RIMS2 CATSPERG BLOC1S6 NCMAP HAMP TNFRSF9 P2RX5-TAX1BP3 NOS1 SLC5A5 OR7E94P BCL2L15 FTO
OPHN1 CFAP92 AL023806.1 SLC26A8 FBXL18 LRTOMT POU2AF1 TLCD3B MTND5P19 COX6B2 OLA1P3 ITIH6 RP5-1000K24.2 DAND5 IDO2 SH2D3A ST8SIA5 ELOCP33 CASP14 MAS1 MUC17 HELB C12orf76 CEACAM22P SPC25
RP11-231P20.2 IYD SLC27A5 FAM241A PCDH11X TCF23 AC009299.4 PTGES3L AC111200.2 SPIRE2 LIN28A ACKR2 PACRGL CHST9 FAM228B AC010287.1 GNG4 RHBG PLA2G2C ATP1B4 FGD5P1 ZC3H12D PSG2 C2CD3 NEDD4
RPAP2 ZNF519 MPIG6B CALN1 SLCO1A2 FAM221B WFDC8 OR7D2 RP11-702C7.2 SGSM1 ZNF793 RSPH10B2 SCN2B NADSYN1 ZNF774 OR4A14P ZNF665 KCNA7 OR2AT2P RP11-566K19.12 SLC6A20 CCDC150 CIMIP5 ZNF620 MUCL3
TMEM116 VSIG1 RP11-624J6.2 PLEKHS1 SULT2A1 TMEM212 CCDC27 SLC28A2 ELMOD1 DAO HERC2P8 MAB21L3 ZKSCAN3 TSPAN10 RP11-153M7.3 DCDC1 TERB1 CTD-2521M24.4 HERC2P5 ADAM3A USP17L23 ZNF554 PRR19 RPS6P20 CLNK
MUC4 STK33 LDHBP1 ORC6 C2orf81 GOLGA6L6 SRRM1P3 SLC36A3 HYPK TDRD12 ANKRD36BP2 CYP2B6 MCF2L2 PARP15 RP11-104H15.12 SPIB RP11-153I24.5 RP11-526A4.1 LMX1B SLC19A4P RP11-809N15.3 AGBL4 KIF6 GNRHR2 CCDC125
SLC44A3-AS1 MTND2P12 GOLGA6L1 SPACA6 KLHL33 RP11-404K5.2 PTCHD1 FAR2P1 ZNF716 XKR9 GOLGA6L7 C3P1 HYKK GYG2P1 ADGRF1 CYP4A22 MORN3 UNC80 OTOG IGHVII-30-43 GLRA3 C5AR2 CYB5R5 ZDHHC22 WFDC1
XXBAC-BCX105G6.12 PROM2 KLK10 RP11-797H7.1 AGBL1 MSANTD1 SLC9A4 LRRC57 L2HGDH TMEM91 PEX26 TUBB4A AC105342.1 CYP3A5 DMP1 RP11-10O17.1 MAP3K15 CHRNB4 GRM4 AC016712.1 KCTD19 MUC12 OPRD1 ZNF660 MUC3A
DPY19L2P2 FIRRM KLK3 AC105339.1 RP11-169L17.3 CFAP97D1 RP11-331G2.6 KIR3DX1 MTCO1P25 SFT2D2 POU5F1 STAC2 DCX ALOX12P2 KCNJ9 VWA3B PRR20C TRIM73 DPYSL5 HOPX DOC2A RP11-58E21.1 NPAP1 AL354828.1 PPP5D1P

Transcription factor: POU6F2 (POU class 6 homeobox 2)
